# primitive internal carotid artery

Organism: Danio rerio
Source: Alliance of Genome Resources curated wild-type expression
Aspect: zebrafish anatomy

Artery that originates as rostral extensions of the paired lateral dorsal aorta. The primitive internal carotid artery splits to form caudal and cranial divisions. The primitive internal carotid artery is paired.

Genes expressed here (10):
- acta2 (actin alpha 2, smooth muscle): (Larval:Protruding-mouth, RNA in situ) PMID:19539756
- calcrla (calcitonin receptor like receptor a): (Pharyngula:Prim-5, RNA in situ) PMID:18326814
- cd248b (CD248 molecule, endosialin b): (Pharyngula:Prim-5, RNA in situ) PMID:31451113
- cyp1a (cytochrome P450, family 1, subfamily A): (Hatching:Long-pec, RNA in situ) PMID:28817646
- erg (ETS transcription factor ERG): (Pharyngula:Prim-5, RNA in situ) PMID:19027849; (Hatching:Long-pec, RNA in situ) PMID:19027849
- fli1 (Fli-1 proto-oncogene, ETS transcription factor): (Pharyngula:Prim-5, RNA in situ) PMID:31451113
- flt1 (fms related receptor tyrosine kinase 1): (Pharyngula:Prim-5, RNA in situ) PMID:17722983
- mcamb (melanoma cell adhesion molecule b): (Pharyngula:Prim-5, RNA in situ)
- sulf1 (sulfatase 1): (Hatching:Long-pec, RNA in situ) PMID:23959107
- tagln (transgelin): (Larval:Protruding-mouth, RNA in situ) PMID:19539756

Identifier: ZFA:0001053
Synonyms: PICA
Parent terms: is a artery
